Hyperthyroidism
Homo sapiens, DisGeNET, curated associations

UMLS: C0020550
Class: Disease or Syndrome

Associated genes (9):
- CAT (catalase): score 0.52; CTD; 1 papers
- GPX1 (glutathione peroxidase 1): score 0.51; CTD; 1 papers
- GSR (glutathione-disulfide reductase): score 0.50; CTD; 1 papers
- SOD1 (superoxide dismutase 1): score 0.50; CTD; 1 papers
- TSHR (thyroid stimulating hormone receptor): score 0.50; CTD; 3 papers
- PON1 (paraoxonase 1): score 0.31; CTD; 1 papers
- AQP1 (aquaporin 1 (Colton blood group)): score 0.30; CTD; 1 papers
- SOD2 (superoxide dismutase 2): score 0.30; CTD; 1 papers
- CARTPT (CART prepropeptide): score 0.30; CTD; 1 papers
